GO term: establishment of skin barrier
Species: Canis lupus familiaris
Database: Gene Ontology annotations
Description: Establishment of the epithelial barrier, the functional barrier in the skin that limits its permeability.
Identifier: GO:0061436
Parent terms: is a skin epidermis development
Aspect: biological process
Evidence codes: IBA biological aspect of ancestor; IEA electronic annotation; ISS sequence or structural similarity

Genes annotated directly (3):
- DSG1 (desmoglein 1): involved in, ISS
- FLG (filaggrin): involved in, IBA; IEA
- IL18 (interleukin 18): involved in, ISS

Genes annotated directly: involved in, IEA (19):
A0A8I3PRP9 ALOX12 ALOX12B ALOXE3 CLDN1 CYSRT1 ELOVL1 FA2H GRHL3 HDAC3 KDF1 LOC119863999 LSR NFKBIZ PLEC PNPLA1 TMEM79 TP63 UGCG
